negative regulation of appetite by leptin-mediated signaling pathway
Sus scrofa, Gene Ontology annotations

The series of molecular signals initiated by leptin binding to its receptor on the surface of a cell, which reduces appetite, the desire or physical craving for food.

Identifier: GO:0038108
Synonyms: inhibition of appetite by leptin signaling; negative regulation of appetite by leptin-mediated signalling pathway; reduction of appetite by leptin-mediated signaling; suppression of appetite by leptin-mediated signaling pathway
Parent terms: is a negative regulation of appetite; is a leptin-mediated signaling pathway
Aspect: biological process
Evidence codes: IEA electronic annotation; ISS sequence or structural similarity

Genes annotated directly (2):
- MKKS (MKKS centrosomal shuttling protein): involved in, IEA
- LEP (leptin): involved in, ISS
